Organism: Rattus norvegicus
Source: Rat Genome Database disease ontology annotations
Further genes annotated only to more specific terms: 566
Evidence codes: IMP mutant phenotype

Genes annotated directly (1):
- Ngly1 (N-glycanase 1): IMP PMID:32259258

Disease: Proteostasis Deficiencies
Disorders caused by imbalances in the protein homeostasis network - synthesis, folding, and transport of proteins; post-translational modifications; and degradation or clearance of misfolded proteins.
Identifier: DOID:9000842
Synonyms: Protein Folding Disease; protein folding diseases; Protein Folding Disorder; Protein Folding Disorders; Protein Misfolding Disease; Protein Misfolding Diseases
Parent terms: is a disease of metabolism
Child terms with annotated genes: synucleinopathy (305); TDP-43 Proteinopathies (270); amyloidosis (48)
